Human papillomavirus 111 E2 protein (gene: E2)
Homo sapiens, Enrichr library Virus-Host PPI P-HIPSTer 2020

Set type: human proteins that interact, or are predicted to interact, with a virus or viral protein
Resource: http://phipster.org/

Genes (59):
ACIN1, APP, ARHGEF4, ATM, B2M, BAG3, BRCA1, BRDT, CBX5, CD8A, CDK2, CSNK2A1, CTNNB1, DIAPH1, EEF1D, ELAVL1, ENAH, ESR1, EVL, EZR, FASLG, FN1, GABARAP, GRB2, GSK3B,
HNRNPA0, HNRNPA2B1, HNRNPA3, HNRNPR, HSP90AA1, ITGA4, LILRB1, LRRK2, MATR3, NPM1, NUCLEOLIN, PABPC4, PFAS, RPL23, RPS20, SFN, SFPQ, SRC, SRPK2, SRSF3, STAT1, STAT3, SUMO2, TRIB3, TRIM28,
TTN, UBD, VCAM1, YWHAB, YWHAE, YWHAG, YWHAH, YWHAQ, YWHAZ
